GO Cellular Component 2018
Organism: Danio rerio
Source: FishEnrichr
Each entry lists genes annotated to a Gene Ontology cellular component.

## CHD-type complex (GO:0090545)
Genes: mta2, gatad2b, mta1, gatad2ab, mta3

## translation preinitiation complex (GO:0070993)
Genes: eif1b, eif3ha, eif3hb, eif2s1a, eif2s1b

